# renal water transport

Organism: Mus musculus
Source: Gene Ontology annotations
Aspect: biological process
Evidence codes: IBA biological aspect of ancestor; IEA electronic annotation; IMP mutant phenotype; ISO sequence orthology; ISS sequence or structural similarity

The directed movement of water (H2O) by the renal system.

Genes annotated directly (3):
- Aqp1 (aquaporin 1): involved in, IBA; IEA; ISO
- Aqp2 (aquaporin 2): acts upstream of or within, IMP (occurs in metanephros) PMID:3184310
- Aqp6 (aquaporin 6): involved in, ISS; ISO

Further genes annotated to more specific terms (10):
- Has2 (hyaluronan synthase 2)
- Avp (arginine vasopressin)
- Avpr2 (arginine vasopressin receptor 2)
- Hyal2 (hyaluronoglucosaminidase 2)
- Aqp4 (aquaporin 4)
- Sctr (secretin receptor)
- Mllt6 (myeloid/lymphoid or mixed-lineage leukemia; translocated to, 6)
- Aqp3 (aquaporin 3)
- Aqp7 (aquaporin 7)
- Ctns (cystinosis, nephropathic)

Identifier: GO:0003097
Parent terms: is a renal system process; is a water transport; part of renal water homeostasis
Child terms with annotated genes: renal water absorption (11)
